cardiovascular system (part 2 of 2)
Xenopus laevis, Alliance of Genome Resources curated wild-type expression

Anatomical system that has as its parts the heart and blood vessels.

Identifier: XAO:0000100
Parent terms: is a anatomical system

Genes expressed here, continued:
- nkx2-5.L (NK2 homeobox 5 L homeolog): (NF stage 46, RNA in situ) PMID:27091482; (NF stage 29 and 30 to 33/34, RNA in situ) PMID:15673566; 96 more
- snai2.L: (NF stage 47, RNA in situ) PMID:8305705
- vwf.L: (NF stage 26 to 27, RNA in situ) PMID:23637333
- nppb.L: (NF stage 37 and 38, RNA in situ) PMID:15736168
- mig30.L: (NF stage 22 to 44, RNA in situ) PMID:11850177; (NF stage 39, RNA in situ) PMID:16894599
- ipo5.L: (NF stage 29 and 30 to 44, RNA in situ) PMID:10906471
- gata6.S: (NF stage 23, RNA in situ) PMID:10769228
- gata6.L: (NF stage 32, RNA in situ) PMID:18804460; (NF stage 32, RNA in situ) PMID:23482489; 10 more
- sfrp1.L: (NF stage 24 to 25, RNA in situ) PMID:23482489; (NF stage 18, RNA in situ) PMID:23482489; 4 more
- snrnp27.S: (NF stage 33 and 34, RNA in situ) PMID:15977180
- nkx2-6.L: (NF stage 29 and 30, RNA in situ) PMID:18442987; (NF stage 32, RNA in situ) PMID:11076677; 2 more
- sox17a.L: (NF stage 29 and 30 to 35/36, RNA in situ) PMID:11335125; (NF stage 23, RNA in situ) PMID:18486123
- ccn1.S: (NF stage 28 to 33/34, RNA in situ) PMID:12702657
- tcea1.L: (NF stage 32, RNA in situ) PMID:20308572
- c3.L (complement C3 L homeolog): (NF stage 35 and 36, RNA in situ) PMID:27389986
- btbd6.L: (NF stage 28, RNA in situ) PMID:18855900; (NF stage 33 and 34, RNA in situ) PMID:18855900
- myo1c.S: (NF stage 28, RNA in situ) PMID:17869240
- vim.L: (NF stage 26 to 32, RNA in situ) PMID:28634230
- tpm1.L: (NF stage 28, RNA in situ) PMID:11439182; (NF stage 39 to 40, RNA in situ) PMID:10495287; 2 more
- twsg2.S (twisted gastrulation homolog 2 S homeolog): (NF stage 33 and 34, RNA in situ) PMID:15005575
- bmp10.L: (NF stage 37 and 38 to 39, RNA in situ) PMID:28584091; (NF stage 33 and 34 to 35/36, RNA in situ) PMID:28584091; 1 more
- etv2.L: (NF stage 26, RNA in situ) PMID:23637333; (NF stage 26, RNA in situ) PMID:21069823; 13 more
- rnmt.L: (NF stage 35 and 36, RNA in situ) PMID:27002806
- kdr.L: (NF stage 26, RNA in situ) PMID:28584091; (NF stage 26, RNA in situ) PMID:23637333; 31 more
- sema4c.L (semaphorin 4C L homeolog): (NF stage 31, RNA in situ) PMID:18985750; (NF stage 28 to 32, RNA in situ) PMID:18985750
- mgp.L: (NF stage 66, RNA in situ) PMID:11550673
- fli1.L (Fli-1 proto-oncogene, ETS transcription factor L homeolog): (NF stage 35 and 36, RNA in situ) PMID:17412318
- cd93.S: (NF stage 35 and 36, RNA in situ) PMID:18956346; (NF stage 26, RNA in situ) PMID:23637333; 2 more
- tcf21.L: (NF stage 41, RNA in situ) PMID:26811386; (NF stage 66, RNA in situ) PMID:15744669; 1 more
- s1pr2.L: (NF stage 40, RNA in situ) PMID:20712001
- lhx9.S: (NF stage 33 and 34, RNA in situ) PMID:26811386; (NF stage 35 and 36, RNA in situ) PMID:26811386; 3 more
- wnt7a.S: (NF stage 35 and 36, RNA in situ) PMID:22028899
- atp1b1.S: (NF stage 37 and 38, RNA in situ) PMID:17521625; (NF stage 33 and 34 to 35/36, RNA in situ) PMID:25446030
- cdknx.L: (NF stage 41, RNA in situ) PMID:18442987; (NF stage 31, RNA in situ) PMID:18442987; 3 more
- klf17.L (Kruppel-like factor 17 L homeolog): (NF stage 32, RNA in situ) PMID:26198170
- slc4a1.L: (NF stage 31, RNA in situ) PMID:21266406
- hey1.S: (NF stage 32 to 35/36, RNA in situ) PMID:12454931
- rcan1.L (regulator of calcineurin 1 L homeolog): (NF stage 32, RNA in situ) PMID:22196400
- mef2c.L: (NF stage 24 to 29/30, RNA in situ) PMID:19660447; (NF stage 28, RNA in situ) PMID:19389348; 2 more
- hhex.L: (NF stage 32, RNA in situ) PMID:10704867; (NF stage 35 and 36, RNA in situ) PMID:21215263; 3 more
- myh6.L: (NF stage 32 to 33/34, RNA in situ) PMID:18093808; (NF stage 44, RNA in situ) PMID:38501224; 11 more
- smad7.L: (NF stage 28, RNA in situ) PMID:21633009; (NF stage 11 to 28, RNA in situ) PMID:9449668
- myh11.S: (NF stage 37 and 38, RNA in situ) PMID:18855898; (NF stage 46, RNA in situ) PMID:18855898
- impact.L (impact RWD domain protein L homeolog): (adult frog stage, RNA in situ) PMID:10066441
- tle5.S: (NF stage 22 to 32, RNA in situ) PMID:21089078
- vcam1.L: (NF stage 41, RNA in situ) PMID:26811386
- foxh1.L (forkhead box H1 L homeolog): (NF stage 20 to 29/30, RNA in situ) PMID:19660447; (NF stage 29 and 30 to 31, RNA in situ) PMID:19660447
- jag1.L: (NF stage 18 to 25, RNA in situ) PMID:12454931; (NF stage 33 and 34, RNA in situ) PMID:12454931; 2 more
- lmo2.L: (NF stage 26, RNA in situ) PMID:28584091; (NF stage 32, RNA in situ) PMID:28237331; 1 more
- klf7.L: (NF stage 32, RNA in situ) PMID:26198170
- tle4.S: (NF stage 35 and 36, RNA in situ) PMID:10704855
- alcam.L: (NF stage 29 and 30 to 31, RNA in situ) PMID:19660447; (NF stage 33 and 34, RNA in situ) PMID:18598690; 10 more
- cebpb.S: (NF stage 37 and 38, RNA in situ) PMID:9831641
- pax7.L: (NF stage 40 to 41, RNA in situ) PMID:26042028
- arvcf.L: (NF stage 31, RNA in situ) PMID:22028109
- has2.S: (NF stage 27 to 28, RNA in situ) PMID:15053979; (NF stage 13 to 18, RNA in situ) PMID:15053979; 3 more
- efnb2.L: (NF stage 39, RNA in situ) PMID:28584091; (NF stage 37 and 38, RNA in situ) PMID:28584091
- bmp2.L: (NF stage 33 and 34 to 35/36, RNA in situ) PMID:28584091; (NF stage 24 to 26, RNA in situ) PMID:28584091; 1 more
- ptch2.L: (NF stage 41, RNA in situ) PMID:12620982
- hba3.L: (NF stage 31, RNA in situ) PMID:19598105; (NF stage 32, RNA in situ) PMID:28584091
- dll4.L: (NF stage 37 and 38, RNA in situ) PMID:28584091; (NF stage 39, RNA in situ) PMID:28584091
- hmg20a.L: (NF stage 31, RNA in situ) PMID:36709316
- foxc2.L: (NF stage 24 to 29/30, RNA in situ) PMID:19660447; (NF stage 37 and 38, RNA in situ) PMID:8735935; 3 more
- tbx1.S: (NF stage 13, RNA in situ) PMID:19660447; (NF stage 31 to 35/36, RNA in situ) PMID:15736267; 2 more
- bmpr1a.L: (NF stage 33 and 34 to 35/36, RNA in situ) PMID:28584091; (NF stage 37 and 38 to 39, RNA in situ) PMID:28584091
- kirrel1.L: (NF stage 35 and 36, RNA in situ) PMID:20431116
- tbx3.L: (NF stage 31, RNA in situ) PMID:10704879; (NF stage 23, RNA in situ) PMID:24319661; 3 more
- sox11.L: (NF stage 27, RNA in situ) PMID:23874955
- des.S: (NF stage 33 and 34 to 41, RNA in situ) PMID:26042028
- bmp5.L: (NF stage 37 and 38 to 39, RNA in situ) PMID:28584091; (NF stage 24 to 26, RNA in situ) PMID:28584091; 1 more
- psmc3.L: (NF stage 66, RNA in situ) PMID:9375782
- nppa.L: (NF stage 32, RNA in situ) PMID:37162198; (NF stage 66, RNA in situ) PMID:20336605
- mex3b.L: (NF stage 22 to 44, RNA in situ) PMID:19542354
- ebf2.S: (NF stage 28, RNA in situ) PMID:21839736; (NF stage 28, RNA in situ) PMID:21529371; 2 more
- bmp4.L: (NF stage 35 and 36, RNA in situ) PMID:15084460; (NF stage 35 and 36, RNA in situ) PMID:22791896; 20 more
- rspo2.L: (NF stage 32, RNA in situ) PMID:33149137
- gdf2.L: (NF stage 33 and 34 to 35/36, RNA in situ) PMID:28584091; (NF stage 37 and 38 to 39, RNA in situ) PMID:28584091
- eef1a1.L: (NF stage 66, RNA in situ) PMID:21722626
- cap1.L: (NF stage 29 and 30, RNA in situ) PMID:19598124
- thbs1.L: (NF stage 40, RNA in situ) PMID:9566958; (NF stage 33 and 34, RNA in situ) PMID:9566958
- sfrp2.S: (NF stage 29 and 30, RNA in situ) PMID:15614765; (NF stage 28, RNA in situ) PMID:15977180
- lmod2.L: (NF stage 33 and 34, RNA in situ) PMID:25431137; (NF stage 29 and 30, RNA in situ) PMID:25431137
- enpp1.L: (NF stage 41, RNA in situ) PMID:19598106; (NF stage 37 and 38, RNA in situ) PMID:19598106
- adamts1.L (ADAM metallopeptidase with thrombospondin type 1 motif 1 L homeolog): (NF stage 31, RNA in situ) PMID:16690049
- cdh2.L: (NF stage 29 and 30 to 47, RNA in situ) PMID:1286211; (NF stage 31 to 32, RNA in situ) PMID:1286211; 1 more
- ssbp2.L: (NF stage 35 and 36, RNA in situ) PMID:37794075
- spry2.S: (NF stage 54, RNA in situ) PMID:24823862; (NF stage 52, RNA in situ) PMID:24823862; 2 more
- cdh11.L: (NF stage 28, RNA in situ) PMID:9739138
- dvl3.L: (NF stage 35 and 36, RNA in situ) PMID:19618470
- adprhl1.S: (NF stage 33 and 34, RNA in situ) PMID:27217161; (NF stage 31 to 40, RNA in situ) PMID:27217161
- tek.L: (NF stage 32, RNA in situ) PMID:28584091; (NF stage 32, RNA in situ) PMID:24693479; 1 more
- pcdh1.L: (NF stage 28, RNA in situ) PMID:11944936
- actb.L: (NF stage 46, RNA in situ) PMID:16949797
- klf2.S: (NF stage 26, RNA in situ) PMID:23637333; (NF stage 33 and 34, RNA in situ) PMID:19244281; 1 more
- sox4.L: (NF stage 27, RNA in situ) PMID:23874955
- apobec2.L: (NF stage 22 to 44, RNA in situ) PMID:20880495; (NF stage 29 and 30, RNA in situ) PMID:19347954
- klf4.L: (NF stage 26 to 27, RNA in situ) PMID:23637333
- smarca4.L: (NF stage 28 to 32, RNA in situ) PMID:14729263
- gdf10.L: (NF stage 35 and 36, RNA in situ) PMID:12885561
- wt1.L: (NF stage 41, RNA in situ) PMID:26811386
- mlc1.L: (NF stage 37 and 38, RNA in situ) PMID:16728474
- crip3.L: (NF stage 28, RNA in situ) PMID:26154325
- acvr1b.S (activin A receptor type 1B S homeolog): (NF stage 24, RNA in situ) PMID:15614766
- lmo4.2.L: (NF stage 33 and 34, RNA in situ) PMID:19681139
- fxyd2.S: (NF stage 28 to 39, RNA in situ) PMID:11686233
- rab11b.S: (NF stage 32, RNA in situ) PMID:20308572
- col18a1.L: (NF stage 29 and 30, RNA in situ) PMID:12175494
- ephb4.L: (NF stage 33 and 34, RNA in situ) PMID:17176484; (NF stage 33 and 34, RNA in situ) PMID:10603345; 1 more
- unc45b.S: (NF stage 43, RNA in situ) PMID:20637071
- bmal1.S: (NF stage 32, RNA in situ) PMID:18716681
- tlx1.L: (NF stage 28, RNA in situ) PMID:27576864; (NF stage 32, RNA in situ) PMID:27576864
- aplnr.L: (NF stage 35 and 36 to 40, RNA in situ) PMID:10603345; (NF stage 27, RNA in situ) PMID:25446030; 34 more
- s1pr1.L: (NF stage 41, RNA in situ) PMID:20712001
- lmo2.S: (NF stage 37 and 38, RNA in situ) PMID:11493549; (NF stage 26, RNA in situ) PMID:23637333; 1 more
- smad1.L: (NF stage 46, RNA in situ) PMID:20460370
- mybl2.S: (NF stage 24, RNA in situ) PMID:10187816; (NF stage 28, RNA in situ) PMID:10187816
- myl3.S (myosin light chain 3 S homeolog): (NF stage 31 to 41, RNA in situ) PMID:15736168; (NF stage 37 and 38, RNA in situ) PMID:15736168
- denr.L: (NF stage 35 and 36 to 37/38, RNA in situ) PMID:24155242
- dkk1.S: (NF stage 24 to 29/30, RNA in situ) PMID:19660447; (NF stage 15 to 20, RNA in situ) PMID:19660447; 1 more
- lmod1.L (leiomodin 1 L homeolog): (NF stage 29 and 30, RNA in situ) PMID:25431137
- elapor2.L: (NF stage 40, RNA in situ) PMID:17475571
- wnt11.S: (NF stage 33 and 34, RNA in situ) PMID:17240368; (NF stage 28, RNA in situ) PMID:18598690; 8 more
- lef1.L: (NF stage 31, RNA in situ) PMID:9739131; (NF stage 33 and 34, RNA in situ) PMID:9739131
- actc1.L: (NF stage 37 and 38, RNA in situ) PMID:15634698; (NF stage 29 and 30 to 31, RNA in situ) PMID:19660447; 28 more
- irx3.L: (NF stage 26, RNA in situ) PMID:19268445
- wnt11b.L: (NF stage 25, RNA in situ) PMID:29101100; (NF stage 35 and 36, RNA in situ) PMID:22028899; 1 more
- fbxl22.S: (NF stage 29 and 30, RNA in situ) PMID:26327321
- ebf3.L: (NF stage 28, RNA in situ) PMID:21529371; (NF stage 28, RNA in situ) PMID:21839736; 3 more
- thbs4.S: (NF stage 35 and 36 to 40, RNA in situ) PMID:9566958
- klf6.L: (NF stage 39, RNA in situ) PMID:26198170; (NF stage 29 and 30 to 40, RNA in situ) PMID:26198170; 2 more
- fzd7.L (frizzled class receptor 7 L homeolog): (NF stage 33 and 34, RNA in situ) PMID:10446283; (NF stage 32, RNA in situ) PMID:23482489; 6 more
- arl8b.L: (NF stage 29 and 30, RNA in situ) PMID:20503379
- myl2.S: (NF stage 29 and 30, RNA in situ) PMID:15673566; (NF stage 35 and 36, RNA in situ) PMID:21515365; 12 more
- aplnr.S: (NF stage 29 and 30, RNA in situ) PMID:17412318; (NF stage 33 and 34, RNA in situ) PMID:17412318; 3 more
- gata4.L (GATA binding protein 4 L homeolog): (NF stage 16, RNA in situ) PMID:19765572; (NF stage 32, RNA in situ) PMID:18804460; 6 more
- chd1.L: (NF stage 33 and 34 to 35/36, RNA in situ) PMID:32918369
- cyp26a1.L: (NF stage 33 and 34, RNA in situ) PMID:20969978; (NF stage 29 and 30, RNA in situ) PMID:20969978; 2 more
- rasgrp2.L: (NF stage 29 and 30, RNA in situ) PMID:19598105; (NF stage 40, RNA in situ) PMID:19598105; 2 more
- pitx2.L: (NF stage 26, RNA in situ) PMID:11782319; (NF stage 31, RNA in situ) PMID:29478852; 4 more
- hapln3.L: (NF stage 33 and 34, RNA in situ) PMID:18486123; (NF stage 25, RNA in situ) PMID:19441056; 2 more
- atp5if1.L (ATP synthase inhibitory factor subunit 1 L homeolog): (NF stage 37 and 38, RNA in situ) PMID:12204251
- myl1.L: (NF stage 28 to 35/36, RNA in situ) PMID:27091482; (NF stage 46, RNA in situ) PMID:27091482; 1 more
- nkx6-3.L: (NF stage 2 (2-cell) to 44, RNA in situ) PMID:17450377
- rdh10.S: (NF stage 12 to 14, RNA in situ) PMID:19141675
- cldn5.L: (NF stage 13 to 44, RNA in situ) PMID:16278889; (NF stage 35 and 36, RNA in situ) PMID:21069826; 2 more
- tle1.S (transducin like enhancer of split 1 S homeolog): (NF stage 32, RNA in situ) PMID:21089078
- myocd.L: (NF stage 45, RNA in situ) PMID:15673566; (NF stage 42, RNA in situ) PMID:15673566; 4 more
- sdc4.S: (NF stage 29 and 30, RNA in situ) PMID:18403410
- cct3.S: (NF stage 35 and 36, RNA in situ) PMID:8901050
- hcn2.L: (NF stage 46, RNA in situ) PMID:28702127
- gadd45g.L: (NF stage 32, RNA in situ) PMID:21854844; (NF stage 18, RNA in situ) PMID:21854844
- mtor.L: (NF stage 37 and 38, RNA in situ) PMID:21069826
- cfd.L (complement factor D L homeolog): (NF stage 29 and 30, RNA in situ) PMID:19598105; (NF stage 39, RNA in situ) PMID:27217161; 11 more
- blvra.L: (NF stage 13 to 29/30, RNA in situ) PMID:9831640
- adprhl1.L: (NF stage 37 and 38 to 41, RNA in situ) PMID:27217161; (NF stage 39 to 40, RNA in situ) PMID:32726316; 2 more
- ventx2.2.L: (NF stage 28, RNA in situ) PMID:21633009
- adamts9.L: (NF stage 35 and 36 to 37/38, RNA in situ) PMID:29935379
- ski.S: (NF stage 20, RNA in situ) PMID:23441061; (NF stage 20 to 28, RNA in situ) PMID:23441061; 1 more
- gnai3.S: (NF stage 35 and 36, RNA in situ) PMID:29530879
- fbn1.L: (NF stage 40, RNA in situ) PMID:24898977
- nkx2-3.S: (NF stage 32, RNA in situ) PMID:11076677; (NF stage 28, RNA in situ) PMID:8951070; 6 more
- tbx5.L: (NF stage 24 to 29/30, RNA in situ) PMID:19660447; (NF stage 40, RNA in situ) PMID:20460370; 6 more
- bcar1.L (BCAR1, Cas family scaffold protein L homeolog): (NF stage 33 and 34, RNA in situ) PMID:26631802
- wnt4.L: (NF stage 25, RNA in situ) PMID:20805504; (NF stage 28, RNA in situ) PMID:19793883
- cap2.L: (NF stage 29 and 30, RNA in situ) PMID:19598124; (NF stage 27, RNA in situ) PMID:19598124; 2 more
- apln.L: (NF stage 29 and 30, RNA in situ) PMID:16876154; (NF stage 35 and 36, RNA in situ) PMID:17412318; 3 more
- sia1.L: (NF stage 26, RNA in situ) PMID:18036787
- gask1b.S: (NF stage 25, RNA in situ) PMID:18956345; (NF stage 33 and 34, RNA in situ) PMID:18956345
- birc5.L: (NF stage 56, RNA in situ) PMID:16759290
- spib.L: (NF stage 39, RNA in situ) PMID:28584091; (NF stage 27, RNA in situ) PMID:18594023; 2 more
- xbp1.L: (NF stage 42, RNA in situ) PMID:33098302
- prdm16.S: (NF stage 35 and 36, RNA in situ) PMID:16574097
- ipo5.S: (NF stage 29 and 30, RNA in situ) PMID:10906471; (late tailbud stage, RNA in situ) PMID:10906471
- ror2.L: (NF stage 35 and 36, RNA in situ) PMID:22028899; (NF stage 29 and 30 to 31, RNA in situ) PMID:19660447; 2 more
- sox13.S: (NF stage 32 to 35/36, RNA in situ) PMID:20308572
- ptbp2.L: (NF stage 33 and 34, RNA in situ) PMID:23124965
- cripto.2.S: (NF stage 29 and 30, RNA in situ) PMID:16339189
- cyp26b1.L: (NF stage 33 and 34, RNA in situ) PMID:20969978
- sall3.L: (NF stage 35 and 36, RNA in situ) PMID:19595764; (NF stage 31, RNA in situ) PMID:8734496
- dab2.L: (NF stage 28 to 29/30, RNA in situ) PMID:17176484; (NF stage 35 and 36, RNA in situ) PMID:33999995; 5 more
- gskip.L: (NF stage 35 and 36 to 37/38, RNA in situ) PMID:24155242
- idh2.L: (NF stage 29 and 30, RNA in situ) PMID:17651506
- enpp2.L: (NF stage 37 and 38, RNA in situ) PMID:19598106
- frg1.L: (NF stage 66, RNA in situ) PMID:19383939; (NF stage 37 and 38, RNA in situ) PMID:19097195
- rcsd1.L: (NF stage 29 and 30, RNA in situ) PMID:28237811; (NF stage 28, RNA in situ) PMID:28237811; 2 more
- hcn4.S: (NF stage 27, RNA in situ) PMID:28702127; (NF stage 28, RNA in situ) PMID:28702127; 2 more
- csrp3.L: (NF stage 35 and 36, RNA in situ) PMID:12755335; (NF stage 27, RNA in situ) PMID:12755335; 2 more
- smad6.L: (NF stage 29 and 30, RNA in situ) PMID:9734784; (NF stage 35 and 36, RNA in situ) PMID:9734784; 1 more
- celsr1.S: (NF stage 35 and 36, RNA in situ) PMID:22028899
- itga4.L: (NF stage 46, RNA in situ) PMID:26811386
- tbx1.L: (NF stage 28, RNA in situ) PMID:30797757
- hesx1.S: (NF stage 35 and 36, RNA in situ) PMID:15634698
- lamb1.S: (NF stage 32, RNA in situ) PMID:21526205
- aldoc.L: (NF stage 35 and 36, RNA in situ) PMID:11287212; (NF stage 32, RNA in situ) PMID:22196400
- unc5b.L: (NF stage 26, RNA in situ) PMID:12351179; (NF stage 28, RNA in situ) PMID:12351179
- myc.L: (NF stage 35 and 36, RNA in situ) PMID:18469221; (NF stage 37 and 38, RNA in situ) PMID:18469221
- noct.L: (NF stage 28, RNA in situ) PMID:18716681; (NF stage 39, RNA in situ) PMID:18716681
- myl4.L: (NF stage 29 and 30, RNA in situ) PMID:12204257; (NF stage 33 and 34 to 39, RNA in situ) PMID:15736168; 2 more
- prdx2.L: (NF stage 35 and 36 to 37/38, RNA in situ) PMID:21920462; (NF stage 40 to 41, RNA in situ) PMID:21920462
- wls.L: (NF stage 9 to 32, RNA in situ) PMID:19223472
- p2rx1.L: (NF stage 33 and 34 to 37/38, RNA in situ) PMID:31402854
- shisa2.L: (NF stage 35 and 36, RNA in situ) PMID:16741873; (NF stage 20 to 24, RNA in situ) PMID:16741873
- sdc2.L: (NF stage 33 and 34, RNA in situ) PMID:8951790
- gata5.S: (NF stage 15 to 20, RNA in situ) PMID:19660447; (NF stage 18 to 40, RNA in situ) PMID:8076520; 4 more
- twist1.S: (NF stage 35 and 36, RNA in situ) PMID:9727830
- sox9.S: (NF stage 39 to 45, RNA in situ) PMID:19890915; (NF stage 39, RNA in situ) PMID:19890915; 2 more
- mid2.L: (NF stage 32, RNA in situ) PMID:20534674
- irx2.L: (NF stage 26, RNA in situ) PMID:19268445; (NF stage 22 to 25, RNA in situ) PMID:18715948
- hand1.L: (NF stage 28 to 29/30, RNA in situ) PMID:21763769; (NF stage 47, RNA in situ) PMID:10906469; 10 more
- ano2.L: (adult frog stage, RNA in situ) PMID:21521635
- dkk1.L: (NF stage 15, RNA in situ) PMID:30797757
